ALAD-Deficiency Porphyria
Rattus norvegicus, Rat Genome Database disease ontology annotations

Identifier: DOID:9006693
Synonyms: acute hepatic porphyria; ADP; ALAD Deficiency; ALA-dehydratase deficient porphyria; ALAD porphyria; ALAD-RELATED CONDITION
Parent terms: is a acute porphyria; is a Hepatic Porphyrias
Evidence codes: IEP expression pattern; ISO sequence orthology

Genes annotated directly (2):
- Alad (aminolevulinate dehydratase): ISO from CTD; ISO from ClinVar PMID:10519994 | susceptibility, ISO from OMIM
- G6pd (glucose-6-phosphate dehydrogenase): IEP PMID:23390166
